Gene set: Vasopressin
Species: Homo sapiens
Database: Enrichr library MAGMA Drugs and Diseases
Set type: genes mapped to variants associated with a trait
Resource: https://github.com/nybell/drugsets/tree/main/DATA/GENESETS

Genes (17):
PRKD1 OXTR ACE E2F1 CAMK2B AVPR1A BDNF AVPR2 AVPR1B DUSP1 SERPINE1 NPPC MAPK14 TACR1 THBS4 HSPB1 CYP3A4
